Disease: Ossifying fibromyxoid tumor
Species: Homo sapiens
Database: DisGeNET, all sources
UMLS: C1266128
Class: Neoplastic Process

Score below 0.1, mostly text-mined (16):
PHF1, BCOR, EP400, CREBBP, ENO2, FUS, INSM1, MUC4, TFE3, KDM2A, ZC3H7B, WWTR1, BCORL1, CREB3L2, MEAF6, EPC1
